Organism: Gallus gallus
Source: Gene Ontology annotations
Aspect: molecular function
Evidence codes: IEA electronic annotation

Genes annotated directly (1):
- AGO2 (argonaute 2, RISC catalytic component): enables, IEA

GO term: endoribonuclease activity, cleaving siRNA-paired mRNA
Catalysis of the endonucleolytic cleavage of the mRNA in a double-stranded RNA molecule formed by the base pairing of an mRNA with an siRNA, yielding 5'-phosphomonoesters.
Identifier: GO:0070551
Parent terms: is a RNA endonuclease activity producing 5'-phosphomonoesters, hydrolytic mechanism
